Disease: congenital myopathy 28
Species: Xenopus laevis
Database: Alliance of Genome Resources disease annotations
Description: A congenital myopathy characterized by exercise intolerance and early fatigue that has material basis in homozygous or compound heterozygous mutation in the 3-hydroxy-3-methylglutaryl-CoA synthase 1 gene on chromosome 5p12.
Identifier: DOID:0061259
Synonyms: congenital myopathy 28 with rigid spine
Parent terms: is a autosomal recessive disease; is a congenital myopathy
Evidence codes: IEA electronic annotation

Associated genes (2):
- hmgcs1.L (3-hydroxy-3-methylglutaryl-CoA synthase 1 L homeolog): implicated via orthology, IEA based on HMGCS1 (Hsa)
- hmgcs1.S (3-hydroxy-3-methylglutaryl-CoA synthase 1 S homeolog): implicated via orthology, IEA based on HMGCS1 (Hsa)
